microRNA set: complement activation, classical pathway (GO:0006958)
Species: Homo sapiens
Database: miEAA, GO Annotations indirect mature

microRNAs (10):
hsa-miR-26b-5p, hsa-miR-3191-5p, hsa-miR-326, hsa-miR-330-5p, hsa-miR-335-5p, hsa-miR-3692-3p, hsa-miR-518c-5p, hsa-miR-6764-3p, hsa-miR-6817-3p, hsa-miR-6824-3p
